# endoderm development (GO:0007492)

Organism: Danio rerio
Source: FishEnrichr library GO Biological Process GeneRIF Predicted zscore
Set type: genes predicted for the term from their co-expression with genes already linked to it

Genes (125):
- ajuba (ajuba LIM protein)
- akap12b (A-kinase anchoring protein 12b)
- alcamb (activated leukocyte cell adhesion molecule b)
- amotl2a (angiomotin like 2a)
- apela (apelin receptor early endogenous ligand)
- aplnrb (apelin receptor b)
- arf1 (ARF GTPase 1)
- arf5 (ADP-ribosylation factor 5)
- asb11 (ankyrin repeat and SOCS box containing 11)
- aurka (aurora kinase A)
- avd (avidin)
- bmp2b (bone morphogenetic protein 2b)
- ccnd1 (cyclin D1)
- ccne1 (cyclin E1)
- cdc25b (cell division cycle 25B)
- cdh1 (cadherin 1, type 1, E-cadherin (epithelial))
- cdk2 (cyclin dependent kinase 2)
- cdt1 (chromatin licensing and DNA replication factor 1)
- cenpw (centromere protein W)
- chd7 (chromodomain helicase DNA binding protein 7)
- chd8 (chromodomain helicase DNA binding protein 8)
- cnot8 (CCR4-NOT transcription complex, subunit 8)
- ctcf (CCCTC-binding factor (zinc finger protein))
- ctnna1 (catenin alpha 1)
- ctnnb2 (catenin, beta 2)
- cyp26a1 (cytochrome P450 family 26 subfamily A member 1)
- ddx27 (DEAD-box helicase 27)
- ddx39ab (DExD-box helicase 39Ab)
- dhfr (dihydrofolate reductase)
- dhx16 (DEAH-box helicase 16)
- dkc1 (dyskerin pseudouridine synthase 1)
- dtl (denticleless E3 ubiquitin protein ligase adapter)
- dvl2 (dishevelled segment polarity protein 2)
- efnb2b (ephrin B2b)
- eif4ebp3l (eukaryotic translation initiation factor 4E binding protein 3, like)
- elavl1a (ELAV like RNA binding protein 1a)
- epb41l5 (erythrocyte membrane protein band 4.1 like 5)
- esco2 (establishment of sister chromatid cohesion N-acetyltransferase 2)
- etv4 (ETS variant transcription factor 4)
- ezh2 (enhancer of zeste 2 polycomb repressive complex 2 subunit)
- fbl (fibrillarin rRNA 2'-O-methyltransferase)
- fgf3 (fibroblast growth factor 3)
- fgf8a (fibroblast growth factor 8a)
- fgfr1a (fibroblast growth factor receptor 1a)
- foxa3 (forkhead box A3)
- foxh1 (forkhead box H1)
- ftr82 (finTRIM family, member 82)
- gar1 (GAR1 ribonucleoprotein)
- gdf3 (growth differentiation factor 3)
- gpc4 (glypican 4)
- grhl3 (grainyhead like transcription factor 3)
- gsc (goosecoid)
- gspt1l (G1 to S phase transition 1, like)
- has2 (hyaluronan synthase 2)
- hcfc1a (host cell factor C1a)
- hdac1 (histone deacetylase 1)
- her1 (hairy-related 1)
- her5 (hairy-related 5)
- her7 (hairy and enhancer of split related-7)
- hes3 (hes family bHLH transcription factor 3)
- id1 (inhibitor of DNA binding 1, HLH protein)
- irx7 (iroquois homeobox 7)
- ism1 (isthmin 1)
- klf17 (KLF transcription factor 17)
- lft1 (lefty1)
- metap2b (methionyl aminopeptidase 2b)
- mych (myelocytomatosis oncogene homolog)
- ncapd2 (non-SMC condensin I complex, subunit D2)
- ncaph (non-SMC condensin I complex, subunit H)
- nog1 (noggin 1)
- nolc1 (nucleolar and coiled-body phosphoprotein 1)
- nucleolin (nucleolin multifunctional protein)
- pak4 (p21 protein (Cdc42/Rac)-activated kinase 4)
- pard6gb (par-6 family cell polarity regulator gamma b)
- pcna (proliferating cell nuclear antigen)
- pip5k1aa (phosphatidylinositol-4-phosphate 5-kinase, type I, alpha, a)
- plrg1 (pleiotropic regulator 1)
- pou5f3 (POU domain, class 5, transcription factor 3)
- prpf8 (pre-mRNA processing factor 8)
- rac1a (Rac family small GTPase 1a)
- racgap1 (Rac GTPase activating protein 1)
- rad21a (RAD21 cohesin complex component a)
- rap1aa (RAP1A, member of RAS oncogene family a)
- rarab (retinoic acid receptor, alpha b)
- rbpja (recombination signal binding protein for immunoglobulin kappa J region a)
- ror2 (receptor tyrosine kinase-like orphan receptor 2)
- ruvbl2 (RuvB-like AAA ATPase 2)
- ryk (receptor like tyrosine kinase)
- sae1 (SUMO1 activating enzyme subunit 1)
- sall4 (spalt-like transcription factor 4)
- sfrp1a (secreted frizzled-related protein 1a)
- slc16a1b (solute carrier family 16 member 1b)
- slc43a1a (solute carrier family 43 member 1a)
- smad5 (SMAD family member 5)
- smarca4a (SWI/SNF related BAF chromatin remodeling complex subunit ATPase 4a)
- smarcc1a (SWI/SNF related BAF chromatin remodeling complex subunit C1a)
- smo (smoothened, frizzled class receptor)
- snai1a (snail family zinc finger 1a)
- snu13b (SNU13 homolog, small nuclear ribonucleoprotein b (U4/U6.U5))
- snw1 (SNW domain containing 1)
- sox11b (SRY-box transcription factor 11b)
- sox19a (SRY-box transcription factor 19a)
- sox3 (SRY-box transcription factor 3)
- sox32 (SRY-box transcription factor 32)
- sp5l (Sp5 transcription factor-like)
- ssrp1a (structure specific recognition protein 1a)
- stm (starmaker)
- tbx16 (T-box transcription factor 16)
- tbxta (T-box transcription factor Ta)
- tdgf1 (teratocarcinoma-derived growth factor 1)
- tjp3 (tight junction protein 3)
- tnpo2a (transportin 2a)
- tor1 (torsin family 1)
- tp53 (tumor protein p53)
- ttk (ttk protein kinase)
- uhrf1 (ubiquitin-like with PHD and ring finger domains 1)
- utp25 (UTP25 small subunit processor component)
- vangl2 (VANGL planar cell polarity protein 2)
- vgll4l (vestigial like 4 like)
- vox (ventral homeobox)
- vrtn (vertebrae development associated)
- wee1 (WEE1 G2 checkpoint kinase)
- wnt11 (wingless-type MMTV integration site family, member 11)
- wnt8a (wingless-type MMTV integration site family, member 8a)
- yap1 (Yes1 associated transcriptional regulator)
